Organism: Bradyrhizobium diazoefficiens USDA 110
Source: iModulonDB, dataset modulome
Method: independent component analysis of an RNA expression compendium
Expression variance explained: 0.11%

Member genes:
- bll1960
- bsr1621

iModulon: Unchar-4 iModulon
Regulator: Unchar
Function: Unknown
Category: Uncharacterized
